Set: GOBP_POSITIVE_REGULATION_OF_GLYCOPROTEIN_BIOSYNTHETIC_PROCESS
Species: Homo sapiens
Database: MSigDB 2026.2.Hs, GO biological process
Description: positive regulation of glycoprotein biosynthetic process
Exact source: GO:0010560

Members (14):
- ABCA2 (ATP binding cassette subfamily A member 2)
- CCL19 (C-C motif chemokine ligand 19)
- CCL21 (C-C motif chemokine ligand 21)
- CHP1 (calcineurin like EF-hand protein 1)
- CTNNB1 (catenin beta 1)
- IGF1 (insulin like growth factor 1)
- IL33 (interleukin 33)
- PLCB1 (phospholipase C beta 1)
- PXYLP1 (2-phosphoxylose phosphatase 1)
- RAMP1 (receptor activity modifying protein 1)
- RECK (reversion inducing cysteine rich protein with kazal motifs)
- SLC2A10 (solute carrier family 2 member 10)
- SOAT1 (sterol O-acyltransferase 1)
- TCF7L2 (transcription factor 7 like 2)
